actin polymerization-dependent cell motility
Rattus norvegicus, Gene Ontology annotations

A process involved in the controlled movement of a bacterial cell powered by the continuous polymerization of actin at one pole of the cell.

Identifier: GO:0070358
Synonyms: cell motility by actin tail formation
Parent terms: is a cell motility
Aspect: biological process
Evidence codes: ISO sequence orthology; ISS sequence or structural similarity

Genes annotated directly (4):
- Enah (ENAH, actin regulator): involved in, ISO
- Eps8 (EGFR pathway substrate 8, signaling adaptor): involved in, ISS; ISO
- Jmy (junction mediating and regulatory protein, p53 cofactor): involved in, ISO
- Nckap1l (NCK associated protein 1 like): involved in, ISO
